Organism: Danio rerio
Source: ZFIN single-gene phenotypes, by affected structure or process
Aspect: zebrafish anatomy

Genes whose perturbation gives this phenotype (2):
- boc (BOC cell adhesion associated, oncogene regulated): (morphology) WT + MO1-boc ZDB-PUB-050322-3
- mib1 (MIB E3 ubiquitin protein ligase 1): (axon guidance process quality) mib1<ta52b/ta52b> ZDB-PUB-990119-21

Phenotype: dorsoventral diencephalic tract
A tract originating in the epiphysis and fasciculating with the tract of the postoptic commissure dorsal to the ventral flexure.
Identifier: ZFA:0001322
Synonyms: DVDT
Parent terms: is a diencephalic white matter
